maternal behavior
Canis lupus familiaris, Gene Ontology annotations

Female behaviors associated with the care and rearing of offspring.

Identifier: GO:0042711
Synonyms: maternal behaviour
Parent terms: is a parental behavior
Aspect: biological process
Evidence codes: IEA electronic annotation

Genes annotated directly (1):
- OXTR (oxytocin receptor): involved in, IEA
